postsynaptic recycling endosome membrane
Homo sapiens, Gene Ontology annotations

The lipid bilayer surrounding a postsynaptic recycling endosome.

Identifier: GO:0098944
Parent terms: is a postsynaptic endosome membrane; part of postsynaptic recycling endosome
Aspect: cellular component
Evidence codes: EXP inferred from experiment; IEA electronic annotation; ISS sequence or structural similarity

Genes annotated directly (2):
- AKAP5 (A-kinase anchoring protein 5): located in, EXP PMID:21771783; EXP PMID:25589740; IEA
- ZDHHC2 (zDHHC palmitoyltransferase 2): located in, ISS; IEA

Genes annotated directly: is active in, IEA (4):
- ABHD17A (abhydrolase domain containing 17A, depalmitoylase)
- ABHD17B (abhydrolase domain containing 17B, depalmitoylase)
- RAB11FIP3 (RAB11 family interacting protein 3)
- TFRC (transferrin receptor)
